Organism: Saccharomyces cerevisiae S288C
Source: Gene Ontology annotations
Aspect: molecular function
Evidence codes: IPI physical interaction

Complexes and other annotated entities (1):
- DNA-directed RNA polymerase III complex: enables, IPI PMID:26605533

Further genes annotated to more specific terms (9):
- TFC6 (transcription factor TFIIIC subunit TFC6)
- BDP1 (transcription factor TFIIIB subunit BDP1)
- PZF1 (Pzf1p)
- TFC1 (transcription factor TFIIIC subunit TFC1)
- TFC8 (transcription factor TFIIIC subunit TFC8)
- TFC7 (transcription factor TFIIIC subunit TFC7)
- TFC4 (transcription factor TFIIIC subunit TFC4)
- TFC3 (transcription factor TFIIIC subunit TFC3)
- BRF1 (transcription factor TFIIIB subunit BRF1)

GO term: RNA polymerase III cis-regulatory region sequence-specific DNA binding
Binding to a specific upstream regulatory DNA sequence (transcription factor recognition sequence or binding site) located in cis relative to the transcription start site (i.e., on the same strand of DNA) of a gene transcribed by RNA polymerase III. The transcribed region might be contain a single gene or a cistron containing multiple genes.
Identifier: GO:0000992
Parent terms: is a cis-regulatory region sequence-specific DNA binding; is a RNA polymerase III transcription regulatory region sequence-specific DNA binding
Child terms with annotated genes: RNA polymerase III type 1 promoter sequence-specific DNA binding (7); RNA polymerase III type 2 promoter sequence-specific DNA binding (6); RNA polymerase III type 3 promoter sequence-specific DNA binding (2)
